mitotic sister chromatid separation (GO:0051306)
Drosophila melanogaster, FlyEnrichr library GO Biological Process GeneRIF Predicted zscore

Set type: genes predicted for the term from their co-expression with genes already linked to it

Genes (14):
- Clamp (Chromatin-linked adaptor for MSL proteins)
- FLASH (FLICE-associated huge protein)
- ZIPIC (Zinc-finger protein interacting with CP190)
- His2Av (Histone H2A variant)
- Ote (Otefin)
- mael (maelstrom)
- dnk (deoxyribonucleoside kinase)
- CycD (Cyclin D)
- Mcm10 (Minichromosome maintenance 10)
- polo (polo)
- dup (double parked)
- Ran (Ran)
- Pbp49 (PSEA-binding protein 49kD)
- ball (ballchen)
